# branched dorsal fin ray

Organism: Danio rerio
Source: Alliance of Genome Resources curated wild-type expression
Aspect: zebrafish anatomy

Dorsal fin ray that is distally branched.

Genes expressed here (1):
- adamts9 (ADAM metallopeptidase with thrombospondin type 1 motif, 9): (Larval:Day 6, RNA in situ) PMID:33290818

Identifier: ZFA:0005534
Parent terms: is a dorsal fin lepidotrichium
